Organism: Homo sapiens
Source: Human Phenotype Ontology gene annotations
Further genes annotated only to more specific terms: 717

Genes with this phenotype in their diseases (265):
- AARS1: leukoencephalopathy, hereditary diffuse, with spheroids 2 (OMIM:619661, 2/2)
- ABCB4: gallbladder disease 1 (OMIM:600803, 6/6)
- ABCC1: hearing loss, autosomal dominant 77 (OMIM:618915, 13/13)
- ABCG8: sitosterolemia 1 (OMIM:210250, 1/1)
- ACD: dyskeratosis congenita, autosomal dominant 6 (OMIM:616553, 3/3)
- ACTC1: hypertrophic cardiomyopathy 11 (OMIM:612098, 3/3)
- ACVR1B: familial pancreatic carcinoma (OMIM:260350)
- ADH1C: late-onset Parkinson disease (OMIM:168600)
- ADIPOQ: Hypoadiponectinemia (OMIM:612556, 10/10)
- AGBL1: corneal dystrophy, Fuchs endothelial, 8 (OMIM:615523)
- AKT1 (AKT serine/threonine kinase 1): Cowden syndrome 6 (OMIM:615109)
- ALG10B (ALG10 alpha-1,2-glucosyltransferase B): long QT syndrome 2 (OMIM:613688, 4/5)
- ALG5: polycystic kidney disease 7 (OMIM:620056, 19/19)
- ALOX5AP: cerebral infarction (OMIM:601367)
- ANKH: chondrocalcinosis 2 (OMIM:118600, 11/11)
- ANO1: moyamoya disease 7 (OMIM:620687)
- APOE: Alzheimer disease 3 (OMIM:607822); sea-blue histiocyte syndrome (OMIM:269600, 2/2)
- APP: Alzheimer disease type 1 (OMIM:104300)
- APTX: ataxia, early-onset, with oculomotor apraxia and hypoalbuminemia (OMIM:208920)
- AR: Kennedy disease (OMIM:313200)
- ARHGEF10: autosomal dominant slowed nerve conduction velocity (OMIM:608236)
- ARMC5: ACTH-independent macronodular adrenal hyperplasia 2 (OMIM:615954)
- ATP13A2: autosomal recessive spastic paraplegia type 78 (OMIM:617225, 5/5)
- ATP1A1: Charcot-Marie-tooth disease, axonal, type 2DD (OMIM:618036)
- ATP5MC3: dystonia, early-onset, and/or spastic paraplegia (OMIM:619681, 22/40)
- ATXN1: spinocerebellar ataxia type 1 (OMIM:164400, 6/6)
- ATXN2: late-onset Parkinson disease (OMIM:168600)
- ATXN3: late-onset Parkinson disease (OMIM:168600)
- ATXN8OS: late-onset Parkinson disease (OMIM:168600)
- AUH: 3-methylglutaconic aciduria type 1 (OMIM:250950, 3/10)
- BAP1 (BRCA1 associated deubiquitinase 1): uveal melanoma (OMIM:606661)
- BCL10: extranodal marginal zone lymphoma of mucosa-associated lymphoid tissue (OMIM:137245)
- BPGM: hemolytic anemia due to diphosphoglycerate mutase deficiency (OMIM:222800, 1/1)
- BSCL2: neuronopathy, distal hereditary motor, type 5C (OMIM:619112, 1/3)
- BTNL2: sarcoidosis, susceptibility to, 2 (OMIM:612387)
- C1QTNF5: late-onset retinal degeneration (OMIM:605670)
- C3: atypical hemolytic-uremic syndrome with C3 anomaly (OMIM:612925, 7/14)
- C9: age related macular degeneration 15 (OMIM:615591)
- C9orf72: frontotemporal dementia and/or amyotrophic lateral sclerosis 1 (OMIM:105550)
- CACNA1C: long QT syndrome 8 (OMIM:618447, 2/7)
- CCND1: multiple myeloma (OMIM:254500)
- CDH1: CDH1-related diffuse gastric and lobular breast cancer syndrome (OMIM:137215, 5/5)
- CDH23 (cadherin related 23): pituitary adenoma 5 (OMIM:617540)
- CFAP58: spermatogenic failure 49 (OMIM:619144)
- CFH: age related macular degeneration 4 (OMIM:610698)
- CLN6: ceroid lipofuscinosis, neuronal, 6B (Kufs type) (OMIM:204300)
- COL4A1: retinal arterial tortuosity (OMIM:180000, 3/3)
- COL4A3: Benign Familial Hematuria 2 (OMIM:620320, 3/9)
- COL6A2: Bethlem myopathy 1B (OMIM:620725, 3/9)
- COQ2: multiple system atrophy (OMIM:146500)
- CORIN: preeclampsia/eclampsia 5 (OMIM:614595)
- CP: aceruloplasminemia (OMIM:604290)
- CPT1C: hereditary spastic paraplegia 73 (OMIM:616282, 6/6)
- CSF1R (colony stimulating factor 1 receptor): leukoencephalopathy, diffuse hereditary, with spheroids 1 (OMIM:221820)
- CSRP3: dilated cardiomyopathy 1M (OMIM:607482, 10/10); hypertrophic cardiomyopathy 12 (OMIM:612124, 8/8)
- CYLD: trichoepithelioma, multiple familial, 1 (OMIM:601606); familial cylindromatosis (OMIM:132700); Brooke-Spiegler syndrome (OMIM:605041)
- CYP11B1: glucocorticoid-remediable aldosteronism (OMIM:103900)
- DCTN1: neuronopathy, distal hereditary motor, type 7B (OMIM:607641); amyotrophic lateral sclerosis type 1 (OMIM:105400); Perry syndrome (OMIM:168605, 6/6)
- DDX41 (DEAD-box helicase 41): DDX41-related hematologic malignancy predisposition syndrome (OMIM:616871)
- DES: dilated cardiomyopathy 1I (OMIM:604765, 2/2); myofibrillar myopathy 1 (OMIM:601419, 6/7)
- DLST: pheochromocytoma/paraganglioma syndrome 7 (OMIM:618475, 8/8)
- DMD: Becker muscular dystrophy (OMIM:300376)
- DNA2 (DNA replication helicase/nuclease 2): mitochondrial DNA deletion syndrome with progressive myopathy (OMIM:615156, 2/4)
- DNAH8: spermatogenic failure 46 (OMIM:619095, 3/3)
- DNAJB11: polycystic kidney disease 6 with or without polycystic liver disease (OMIM:618061, 22/22)
- DNMT3B: facioscapulohumeral muscular dystrophy 4 (OMIM:619478)
- DPM3: DPM3-congenital disorder of glycosylation (OMIM:612937, 1/1)
- DSG2: dilated cardiomyopathy 1BB (OMIM:612877, 1/1)
- DTNA: left ventricular noncompaction 1 (OMIM:604169, 1/6)
- DYSF: Miyoshi muscular dystrophy 1 (OMIM:254130, frequent)
- EEF2: spinocerebellar ataxia type 26 (OMIM:609306)
- EFEMP1 (EGF-like fibulin extracellular matrix protein 1): Glaucoma 1, Open Angle, H (OMIM:611276, 5/5)
- ENO3: glycogen storage disease due to muscle beta-enolase deficiency (OMIM:612932)
- F2: cerebral infarction (OMIM:601367)
- F5: Budd-Chiari syndrome (OMIM:600880); thrombophilia due to activated protein C resistance (OMIM:188055); cerebral infarction (OMIM:601367)
- FBLN5: Charcot-Marie-Tooth disease, demyelinating, IIA 1H (OMIM:619764, 13/15)
- FBN1: ectopia lentis 1, isolated, autosomal dominant (OMIM:129600, 5/5)
- FGA: familial visceral amyloidosis (OMIM:105200, 3/3)
- FGF14: spinocerebellar ataxia 27B (OMIM:620174, 122/122)
- FHOD3: cardiomyopathy, familial hypertrophic, 28 (OMIM:619402)
- FIG4: amyotrophic lateral sclerosis type 11 (OMIM:612577, 9/9)
- FLNC: myofibrillar myopathy 5 (OMIM:609524)
- FLVCR1: neurodevelopmental disorder with microcephaly, absent speech, and hypotonia (OMIM:621060, 2/30)
- FMR1: premature ovarian failure 1 (OMIM:311360)
- FOXE3: aortic aneurysm, familial thoracic 11, susceptibility to (OMIM:617349)
- FTH1: hemochromatosis type 5 (OMIM:615517, 4/4)
- FTL: hereditary hyperferritinemia with congenital cataracts (OMIM:600886, 8/8)
- FZD4 (frizzled class receptor 4): exudative vitreoretinopathy 1 (OMIM:133780, 1/2)
- GBA1: Gaucher disease type III (OMIM:231000); late-onset Parkinson disease (OMIM:168600)
- GCGR: GCGR-related hyperglucagonemia (OMIM:619290, 4/4)
- GCM2: hyperparathyroidism 4 (OMIM:617343, 19/19)
- GeneID:136932118: congenital nongoitrous hypothyroidism 3 (OMIM:609893, 5/13)
- GK (glycerol kinase): inborn glycerol kinase deficiency (OMIM:307030, 1/4)
- GNA11: autosomal dominant hypocalcemia 2 (OMIM:615361, 2/2)
- GNAI2: ventricular tachycardia, familial (OMIM:192605, 1/1)
- GNAL: dystonia 25 (OMIM:615073)
- GNAS: ACTH-independent macronodular adrenal hyperplasia 1 (OMIM:219080)
- GNB3: congenital stationary night blindness 1H (OMIM:617024, 2/4)
- GNE: GNE myopathy (OMIM:605820)
- GSN: Finnish type amyloidosis (OMIM:105120, 7/7)
- H6PD: cortisone reductase deficiency 1 (OMIM:604931, 1/4)
- HCN4: sick sinus syndrome 2, autosomal dominant (OMIM:163800, 1/1)
- HGD: alkaptonuria (OMIM:203500, 46/58)
- HLA-DQB1: multiple sclerosis (OMIM:126200)
- HLA-DRB1: sarcoidosis (OMIM:181000); multiple sclerosis (OMIM:126200)
- HNRNPDL: autosomal dominant limb-girdle muscular dystrophy type 1G (OMIM:609115, 20/20)
- HRG: hereditary thrombophilia due to congenital histidine-rich (poly-L) glycoprotein deficiency (OMIM:613116, 1/1)
- HSPB1 (heat shock protein family B (small) member 1): neuronopathy, distal hereditary motor, type 2B (OMIM:608634)
- IMPG1: vitelliform macular dystrophy 4 (OMIM:616151, 8/8)
- INF2: focal segmental glomerulosclerosis 5 (OMIM:613237)
- ITPR1: spinocerebellar ataxia type 15/16 (OMIM:606658)
- JAK2: Budd-Chiari syndrome (OMIM:600880)
- JAM2: basal ganglia calcification, idiopathic, 1 (OMIM:213600, 8/8)
- JUP: arrhythmogenic right ventricular dysplasia 12 (OMIM:611528, 3/3)
- KCNE2 (potassium voltage-gated channel subfamily E regulatory subunit 2): long QT syndrome 6 (OMIM:613693, 3/3)
- KCNH2: long QT syndrome 2 (OMIM:613688, 4/5)
- KRAS: familial pancreatic carcinoma (OMIM:260350)
- LAMA2: muscular dystrophy, limb-girdle, autosomal recessive 23 (OMIM:618138, 3/5)
- LCAT: Norum disease (OMIM:245900, 1/1)
- LDB3: dilated cardiomyopathy 1C (OMIM:601493)
- LIG4: multiple myeloma (OMIM:254500)
- LMNA: familial partial lipodystrophy, Dunnigan type (OMIM:151660, 1/3)
- LRP5: exudative vitreoretinopathy 1 (OMIM:133780, 1/2)
- LRP6: coronary artery disease, autosomal dominant 2 (OMIM:610947)
- LZTR1: LZTR1-related schwannomatosis (OMIM:615670, 23/23)
- M1AP: spermatogenic failure 48 (OMIM:619108)
- MAP3K3: cerebral cavernous malformations 5 (OMIM:621032)
- MAPT: supranuclear palsy, progressive, 1 (OMIM:601104); progressive supranuclear palsy-parkinsonism syndrome (OMIM:260540); late-onset Parkinson disease (OMIM:168600)
- MATR3: amyotrophic lateral sclerosis type 21 (OMIM:606070, 34/34)
- MB: myopathy, sarcoplasmic body (OMIM:620286, 14/14)
- MBD4: melanoma, uveal, susceptibility to, 1 (OMIM:606660)
- MCCC1: 3-methylcrotonyl-CoA carboxylase 1 deficiency (OMIM:210200, 2/5)
- MCM2: autosomal dominant nonsyndromic hearing loss 70 (OMIM:616968)
- MED25: Charcot-Marie-Tooth disease type 2B2 (OMIM:605589)
- MEF2A: coronary artery disease, autosomal dominant, 1 (OMIM:608320, 13/13)
- MEN1: multiple endocrine neoplasia type 1 (OMIM:131100)
- MFAP5: aortic aneurysm, familial thoracic 9 (OMIM:616166, 8/8)
- MN1: familial meningioma (OMIM:607174)
- MPEG1 (macrophage expressed 1): immunodeficiency 77 (OMIM:619223, 4/4)
- MPO: Alzheimer disease type 1 (OMIM:104300)
- MSH6: Lynch syndrome 5 (OMIM:614350)
- MT-TT: late-onset Parkinson disease (OMIM:168600)
- MTOR: Focal Cortical Dysplasia of Taylor (OMIM:607341)
- MUC1: tubulointerstitial kidney disease, autosomal dominant, 2 (OMIM:174000)
- MYBPC3: hypertrophic cardiomyopathy 4 (OMIM:115197, 113/121)
- MYH7: dilated cardiomyopathy 1S (OMIM:613426, 31/42)
- MYL2: hypertrophic cardiomyopathy 10 (OMIM:608758, 7/7)
- MYO3A: hearing loss, autosomal dominant 90 (OMIM:620722)
- MYORG: basal ganglia calcification, idiopathic, 1 (OMIM:213600, 8/8); basal ganglia calcification, idiopathic, 7, autosomal recessive (OMIM:618317, 12/12)
- MYOT: myofibrillar myopathy 3 (OMIM:609200)
- NAA60: basal ganglia calcification, idiopathic, 1 (OMIM:213600, 8/8)
- NAGA (alpha-N-acetylgalactosaminidase): alpha-N-acetylgalactosaminidase deficiency type 2 (OMIM:609242)
- NEFH: amyotrophic lateral sclerosis type 1 (OMIM:105400)
- NEXN: hypertrophic cardiomyopathy 20 (OMIM:613876, 5/6)
- NF2: familial meningioma (OMIM:607174)
- NFKB1 (nuclear factor kappa B subunit 1): immunodeficiency, common variable, 12 (OMIM:616576, 10/13)
- NOP10: pulmonary fibrosis and/or bone marrow failure syndrome, telomere-related, 9 (OMIM:620400, 4/4)
- NOTCH2NLC: essential tremor 6 (OMIM:618866)
- NR4A2: late-onset Parkinson disease (OMIM:168600)
- NTHL1: familial adenomatous polyposis 3 (OMIM:616415, 7/7)
- NUTM2B-AS1: Oculopharyngeal Myopathy with Leukoencephalopathy 1 (OMIM:618637)
- OTC: ornithine carbamoyltransferase deficiency (OMIM:311250, 3/68)
- PALB2: pancreatic cancer, susceptibility to, 3 (OMIM:613348)
- PARK7: autosomal recessive early-onset Parkinson disease 7 (OMIM:606324)
- PARN: pulmonary fibrosis and/or bone marrow failure, Telomere-related, 4 (OMIM:616371)
- PAX2: focal segmental glomerulosclerosis 7 (OMIM:616002)
- PDE1C (phosphodiesterase 1C): hearing loss, autosomal dominant 74 (OMIM:618140)
- PDGFB: basal ganglia calcification, idiopathic, 1 (OMIM:213600, 8/8); familial meningioma (OMIM:607174)
- PDGFRB: basal ganglia calcification, idiopathic, 1 (OMIM:213600, 8/8)
- PIGA: Paroxysmal Nocturnal Hemoglobinuria 1 (OMIM:300818)
- PIK3CA: Cowden syndrome 5 (OMIM:615108)
- PLAU: Alzheimer disease type 1 (OMIM:104300)
- PLD3: spinocerebellar ataxia 46 (OMIM:617770)
- PLIN4: vacuolar Neuromyopathy (OMIM:601846)
- PNKP: Charcot-Marie-Tooth disease type 2B2 (OMIM:605589)
- PNPLA2: neutral lipid storage myopathy (OMIM:610717)
- POGLUT1: Dowling-Degos disease 4 (OMIM:615696)
- POLD1: POLD1-related polyposis and colorectal cancer syndrome (OMIM:612591)
- POLE: intrauterine growth retardation, metaphyseal dysplasia, adrenal hypoplasia congenita, genital anomalies, and immunodeficiency (OMIM:618336, 4/15); colorectal cancer, susceptibility to, 12 (OMIM:615083)
- POLG: sensory ataxic neuropathy, dysarthria, and ophthalmoparesis (OMIM:607459, 6/7); progressive external ophthalmoplegia with mitochondrial DNA deletions, autosomal dominant 1 (OMIM:157640)
- POLG2: progressive external ophthalmoplegia with mitochondrial DNA deletions, autosomal dominant 4 (OMIM:610131)
- POT1: tumor predisposition syndrome 3 (OMIM:615848)
- PRKCSH: polycystic liver disease 1 (OMIM:174050, 6/6)
- PRKG1: aortic aneurysm, familial thoracic 8 (OMIM:615436)
- PRNP: fatal familial insomnia (OMIM:600072, 15/15); Gerstmann-Straussler-Scheinker syndrome (OMIM:137440)
- PRPH: amyotrophic lateral sclerosis type 1 (OMIM:105400)
- PSEN1: Alzheimer disease 3 (OMIM:607822)
- PTEN: Cowden syndrome 1 (OMIM:158350); familial meningioma (OMIM:607174)
- RAPGEF2 (Rap guanine nucleotide exchange factor 2): epilepsy, familial adult myoclonic, 7 (OMIM:618075)
- RBP3: retinitis pigmentosa 66 (OMIM:615233, 4/4)
- RCBTB1: RCBTB1-related retinopathy (OMIM:617175, 9/10)
- REC114 (REC114 meiotic recombination protein): oocyte maturation defect 10 (OMIM:619176)
- RET: multiple endocrine neoplasia type 2A (OMIM:171400, 1/2)
- RFC1: cerebellar ataxia with neuropathy and bilateral vestibular areflexia syndrome (OMIM:614575, 40/40)
- RNASEL: prostate cancer, hereditary, 1 (OMIM:601518, 11/11)
- RPGRIP1: cone-rod dystrophy 13 (OMIM:608194, 2/11)
- RTEL1: pulmonary fibrosis and/or bone marrow failure, Telomere-related, 3 (OMIM:616373)
- SAMD12 (sterile alpha motif domain containing 12): epilepsy, familial adult myoclonic, 1 (OMIM:601068)
- SASH3: immunodeficiency 102 (OMIM:301082, 1/1)
- SCD5: hearing loss, autosomal dominant 79 (OMIM:619086, 19/19)
- SCN10A: episodic pain syndrome, familial, 2 (OMIM:615551)
- SCN4B: long QT syndrome 10 (OMIM:611819, 1/3)
- SCN5A: long QT syndrome 3 (OMIM:603830, 1/5)
- SDHAF2: pheochromocytoma/paraganglioma syndrome 2 (OMIM:601650)
- SDHB: pheochromocytoma/paraganglioma syndrome 4 (OMIM:115310, 9/9)
- SDHC: pheochromocytoma/paraganglioma syndrome 3 (OMIM:605373, 5/5)
- SEC63: polycystic liver disease 2 (OMIM:617004)
- SERPINA6: corticosteroid-binding globulin deficiency (OMIM:611489, 1/1)
- SFRP4 (secreted frizzled related protein 4): Pyle disease (OMIM:265900, 1/4)
- SH3TC2: susceptibility to mononeuropathy of the median nerve, mild (OMIM:613353)
- SLC17A3: uric acid concentration, serum, quantitative trait locus 4 (OMIM:612671, 2/2)
- SLC17A8 (solute carrier family 17 member 8): autosomal dominant nonsyndromic hearing loss 25 (OMIM:605583)
- SLC20A2 (solute carrier family 20 member 2): basal ganglia calcification, idiopathic, 1 (OMIM:213600, 8/8)
- SLC25A13: citrullinemia, type II, adult-onset (OMIM:603471)
- SLC25A4: progressive external ophthalmoplegia with mitochondrial DNA deletions, autosomal dominant 2 (OMIM:609283)
- SLC4A2: osteopetrosis, autosomal recessive 9 (OMIM:620366, 1/1)
- SMAD2: Loeys-Dietz syndrome 6 (OMIM:619656, 1/1)
- SMAD4: familial pancreatic carcinoma (OMIM:260350)
- SMARCB1: SMARCB1-related schwannomatosis (OMIM:162091, 2/2)
- SMARCE1: familial meningioma (OMIM:607174)
- SMCHD1: facioscapulohumeral muscular dystrophy 2 (OMIM:158901)
- SNCAIP: late-onset Parkinson disease (OMIM:168600)
- SOD1 (superoxide dismutase 1): amyotrophic lateral sclerosis type 1 (OMIM:105400)
- SPG7: hereditary spastic paraplegia 7 (OMIM:607259)
- STARD7: epilepsy, familial adult myoclonic, 2 (OMIM:607876)
- STIM1: myopathy, tubular aggregate, 1 (OMIM:160565, 4/11)
- STK11: familial pancreatic carcinoma (OMIM:260350)
- STUB1: spinocerebellar ataxia 48 (OMIM:618093, 16/17)
- SUFU (SUFU negative regulator of hedgehog signaling): basal cell nevus syndrome 2 (OMIM:620343, 2/2); familial meningioma (OMIM:607174)
- SYNE1 (spectrin repeat containing nuclear envelope protein 1): autosomal recessive ataxia, Beauce type (OMIM:610743, 53/53)
- TAF1: X-linked dystonia-parkinsonism (OMIM:314250)
- TBC1D8B: nephrotic syndrome, type 20 (OMIM:301028, 1/6)
- TBK1 (TANK binding kinase 1): frontotemporal dementia and/or amyotrophic lateral sclerosis 4 (OMIM:616439)
- TBP: spinocerebellar ataxia type 17 (OMIM:607136, 9/9); late-onset Parkinson disease (OMIM:168600)
- TCAP: hypertrophic cardiomyopathy 25 (OMIM:607487, 2/2)
- TCF4: corneal dystrophy, Fuchs endothelial, 3 (OMIM:613267)
- TERC: Pulmonary Fibrosis and/or Bone Marrow Failure Syndrome, Telomere-Related, 2 (OMIM:614743)
- TERT: pulmonary fibrosis and/or bone marrow failure, Telomere-related, 1 (OMIM:614742)
- TFG: hereditary motor and sensory neuropathy, Okinawa type (OMIM:604484)
- TGFBR1: Loeys-Dietz syndrome 1 (OMIM:609192, 1/1); multiple self-healing squamous epithelioma (OMIM:132800)
- THBD: thrombomodulin-related bleeding disorder (OMIM:614486, 2/2)
- THOC1: autosomal dominant nonsyndromic deafness 86 (OMIM:620280, 15/15)
- TIA1: distal myopathy, Welander type (OMIM:604454)
- TMEM43: Emery-Dreifuss muscular dystrophy 7, autosomal dominant (OMIM:614302, 2/2)
- TMTC4: hearing loss, autosomal recessive 122 (OMIM:620714, 2/2)
- TNFRSF13C (TNF receptor superfamily member 13C): immunodeficiency, common variable, 4 (OMIM:613494, 2/2)
- TNNI3: hypertrophic cardiomyopathy 7 (OMIM:613690, 6/6)
- TNPO3: autosomal dominant limb-girdle muscular dystrophy type 1F (OMIM:608423)
- TNRC6A: epilepsy, familial adult myoclonic, 6 (OMIM:618074)
- TP53 (tumor protein p53): familial pancreatic carcinoma (OMIM:260350); basal cell carcinoma (OMIM:614740)
- TREX1: retinal vasculopathy with cerebral leukoencephalopathy and systemic manifestations (OMIM:192315)
- TRPC3: spinocerebellar ataxia type 41 (OMIM:616410, 1/1)
- TSC1: Focal Cortical Dysplasia of Taylor (OMIM:607341)
- TSC2: Focal Cortical Dysplasia of Taylor (OMIM:607341)
- TTN: hypertrophic cardiomyopathy 9 (OMIM:613765, 1/1); myopathy, myofibrillar, 9, with early respiratory failure (OMIM:603689, 21/21); tibial muscular dystrophy (OMIM:600334, 71/71)
- TTR: amyloidosis, hereditary systemic 1 (OMIM:105210, 4/4)
- TWNK: sensory ataxic neuropathy, dysarthria, and ophthalmoparesis (OMIM:607459, 6/7); progressive external ophthalmoplegia with mitochondrial DNA deletions, autosomal dominant 3 (OMIM:609286)
- UBQLN2: amyotrophic lateral sclerosis type 15 (OMIM:300857)
- UCHL1: spastic paraplegia 79A, autosomal dominant, with ataxia (OMIM:620221)
- VPS35: Parkinson disease 17 (OMIM:614203)
- XK: XK-related neurodegenerative disease (OMIM:300842, 22/22)
- XPR1: basal ganglia calcification, idiopathic, 1 (OMIM:213600, 8/8); basal ganglia calcification, idiopathic, 6 (OMIM:616413)
- ZEB1 (zinc finger E-box binding homeobox 1): posterior polymorphous corneal dystrophy 3 (OMIM:609141, 1/1)
- ZFHX3: Familial Atrial Fibrillation 8 (OMIM:613055)
- ZNF687: Paget disease of bone 6 (OMIM:616833)

Phenotype: Adult onset
Onset of disease manifestations in adulthood, defined here as at the age of 16 years or later.
Identifier: HP:0003581
Synonyms: Onset in adulthood; Onset in early adulthood; Symptoms begin in adulthood
Parent terms: is a Onset
Child terms with annotated genes: Late onset (151); Middle age onset (290); Young adult onset (678)
